Organism: Mus musculus
Source: Alliance of Genome Resources disease annotations
Evidence codes: IEA electronic annotation

Associated genes (1):
- Dsp (desmoplakin): implicated via orthology, IEA based on DSP (Hsa)

Disease: keratosis palmoplantaris striata 2
A keratosis palmoplantaris striata that is characterized by linear hyperkeratosis of the palms, which is particularly evident in affected individuals who perform manual labor and that has material basis in heterozygous mutation in the DSP gene on chromosome 6p24.
Identifier: DOID:0081109
Synonyms: Keratoderma, Palmoplantar, Striate Form II; Keratosis Palmoplantaris Striata II; KPPS2; PPKS2; SPPK2; Striate Palmoplantar Keratoderma II
Parent terms: is a autosomal dominant disease; is a keratosis palmoplantaris striata
